microRNA set: NONHSAG045238
Species: Homo sapiens
Database: miEAA, NPInter precursor

microRNAs (1):
- hsa-mir-150
